GO term: tubulin-tyrosine carboxypeptidase activity
Species: Bos taurus
Database: Gene Ontology annotations
Description: Catalysis of the reaction: C-terminal L-alpha-aminoacyl-L-glutamyl-L-glutamyl-L-tyrosyl-[tubulin] + H2O = C-terminal L-alpha-aminoacyl-L-glutamyl-L-glutamyl-[tubulin] + L-tyrosine.
Identifier: GO:0106423
Synonyms: tubulinyl-Tyr carboxypeptidase
Parent terms: is a metallocarboxypeptidase activity
Aspect: molecular function
Evidence codes: IEA electronic annotation

Genes annotated directly (1):
- MATCAP1 (microtubule associated tyrosine carboxypeptidase 1): enables, IEA
